endosome lumen
Macaca mulatta, Gene Ontology annotations

The volume enclosed by the membrane of an endosome.

Identifier: GO:0031904
Parent terms: is a intracellular organelle lumen; part of endosome
Child terms with annotated genes: endolysosome lumen (2)
Aspect: cellular component
Evidence codes: IEA electronic annotation

Genes annotated directly (1):
- PTPN1 (protein tyrosine phosphatase non-receptor type 1): is active in, IEA

Genes annotated directly: located in, IEA (5):
PRF1 LRP2 LRPAP1 IL12B CD63

Further genes annotated to more specific terms (2):
CTSS CTSK
